GO term: bone mineralization
Species: Xenopus laevis
Database: Gene Ontology annotations
Description: The deposition of hydroxyapatite, a form of calcium phosphate with the formula Ca10(PO4)6(OH)2, in bone tissue.
Identifier: GO:0030282
Parent terms: is a biomineral tissue development; is a animal gross anatomical part developmental process; part of ossification
Aspect: biological process
Evidence codes: IEA electronic annotation; ISS sequence or structural similarity

Genes annotated directly (4):
- pthlh.S (parathyroid hormone-like hormone S homeolog): acts upstream of or within, IEA
- lgr4.S (leucine-rich repeat containing G protein-coupled receptor 4 S homeolog): acts upstream of or within, ISS
- fbxl15.L (F-box and leucine-rich repeat protein 15 L homeolog): acts upstream of or within, ISS
- pthlh.L (parathyroid hormone-like hormone L homeolog): acts upstream of or within, IEA
